Organism: Mus musculus
Source: miEAA, miRPathDB GO Biological process mature

microRNAs (2):
- mmu-miR-142a-5p
- mmu-miR-186-5p

microRNA set: regulation of dendrite development
